histone H3K18 acetyltransferase activity
Candida parapsilosis CDC317, Gene Ontology annotations

Catalysis of the reaction: acetyl-CoA + histone H3 L-lysine (position 18) = CoA + histone H3 N6-acetyl-L-lysine (position 18).

Identifier: GO:0043993
Synonyms: histone acetylase activity (H3-K18 specific); histone acetyltransferase activity (H3-K18 specific); histone H3-K18 acetyltransferase activity; histone lysine N-acetyltransferase activity (H3-K18 specific)
Parent terms: is a histone H3 acetyltransferase activity
Aspect: molecular function
Evidence codes: IEA electronic annotation

Genes annotated directly (1):
- GCN5 (histone acetyltransferase): enables, IEA
